Noonan syndrome 11
Homo sapiens, Alliance of Genome Resources disease annotations

A Noonan syndrome characterized by clinical characteristics of Noonan syndrome, varying impairment of intellectual development, and cardiac hypertrophy that has material basis in heterozygous mutation in the MRAS gene on chromosome 3q22.3.

Identifier: DOID:0112169
Synonyms: MRAS-RELATED CONDITION; NS11
Parent terms: is a autosomal dominant disease; is a Noonan syndrome
Evidence codes: IAGP association of genotype and phenotype

Associated genes (1):
- MRAS (muscle RAS oncogene homolog): implicated, IAGP
